# Trachea_CT1_lung neuroendocrine cell

Organism: Homo sapiens
Source: Harmonizome dataset HuBMAP ASCT+B Annotations
Set type: cell type
Association: gene-cell type associations from curated genetic association studies
Measurement: association by various assays and literature curation

Genes (10):
FXYD3, ELF3, GRP, CALCA, CHGA, ASCL1, NRXN1, CDH18, EPCAM, CDH1

Link: http://purl.obolibrary.org/obo/CL_1000223
